Organism: Caenorhabditis elegans
Source: Gene Ontology annotations
Aspect: biological process
Evidence codes: IBA biological aspect of ancestor

Genes annotated directly (1):
- nck-1 (NCK (Non-Catalytic region of tyrosine Kinase) adaptor protein family): involved in, IBA

GO term: negative regulation of PERK-mediated unfolded protein response
Any process that stops, prevents or reduces the frequency, rate or extent of the PERK-mediated unfolded protein response.
Identifier: GO:1903898
Synonyms: down regulation of endoplasmic reticulum unfolded protein response; PERK signaling; down regulation of PERK branch of UPR; down regulation of PERK-mediated unfolded protein response; down regulation of PKR-like ER kinase signal transduction; down regulation of UPR signaling by PERK stress sensor; down-regulation of endoplasmic reticulum unfolded protein response; PERK signaling
Parent terms: is a negative regulation of endoplasmic reticulum unfolded protein response; is a regulation of PERK-mediated unfolded protein response
Regulates: negatively regulates PERK-mediated unfolded protein response
